fatty-acyl-CoA binding
Drosophila melanogaster, Gene Ontology annotations

Binding to a fatty-acyl-CoA, any derivative of coenzyme A in which the sulfhydryl group is in thiolester linkage with a fatty acyl group.

Identifier: GO:0000062
Synonyms: fatty-acyl-coenzyme A binding
Parent terms: is a acyl-CoA binding; is a fatty acid derivative binding
Aspect: molecular function
Evidence codes: IBA biological aspect of ancestor; IEA electronic annotation; ISM sequence model; ISS sequence or structural similarity

Genes annotated directly (5):
- CG9547 (uncharacterized protein): enables, IBA
- Acadvl (Acyl-CoA dehydrogenase very long chain): enables, IBA
- anox (anorexia): enables, IEA; IBA; ISM PMID:21917925
- CG14232 (uncharacterized protein): enables, IEA
- Acbp2 (Acyl-CoA binding protein 2): enables, IEA; IBA; ISS PMID:7935415

Genes annotated directly: enables, IEA; IBA (6):
- Acbp1 (Acyl-CoA binding protein 1)
- Acbp3 (Acyl-CoA binding protein 3)
- Acbp4 (Acyl-CoA binding protein 4)
- Acbp5 (Acyl-CoA binding protein 5)
- Acbp6 (Acyl-CoA binding protein 6)
- CG8814 (uncharacterized protein)
